GO0006349 regulation of gene expression by genetic imprinting
Mus musculus, miEAA, miRWalk GO mature

microRNAs (15):
- mmu-miR-124-3p
- mmu-mir-132
- mmu-miR-132-3p
- mmu-miR-136-5p
- mmu-miR-149-5p
- mmu-miR-17-5p
- mmu-miR-223-3p
- mmu-miR-29a-3p
- mmu-miR-29b-3p
- mmu-miR-30e-5p
- mmu-miR-324-3p
- mmu-miR-362-5p
- mmu-miR-541-5p
- mmu-miR-709
- mmu-miR-7b-5p
